Phenotype: Heterochromia iridis
Species: Homo sapiens
Database: Human Phenotype Ontology gene annotations
Description: Heterochromia iridis is a difference in the color of the iris in the two eyes.
Identifier: HP:0001100
Synonyms: Different colored eyes; Different coloured eyes; Heterochromia irides
Parent terms: is a Asymmetry of iris pigmentation
Child terms with annotated genes: Central heterochromia (5); Lester's sign (1)

Genes with this phenotype in their diseases (19):
- EDNRB (endothelin receptor type B): Waardenburg syndrome type 2 (ORPHA:895, frequent); Waardenburg syndrome type 4A (OMIM:277580)
- MITF (melanocyte inducing transcription factor): Waardenburg syndrome type 2 (ORPHA:895, frequent); Waardenburg syndrome type 2A (OMIM:193510, 4/14)
- KIT (KIT proto-oncogene, receptor tyrosine kinase): piebaldism (OMIM:172800); Piebaldism (ORPHA:2884, occasional)
- ACTG1 (actin gamma 1): Baraitser-Winter cerebrofrontofacial syndrome (ORPHA:2995, frequent)
- PAX3 (paired box 3): Waardenburg syndrome type 1 (ORPHA:894, very frequent); Waardenburg syndrome type 1 (OMIM:193500); Waardenburg syndrome type 3 (OMIM:148820)
- SOX10 (SRY-box transcription factor 10): Waardenburg syndrome type 2 (ORPHA:895, frequent); Peripheral demyelinating neuropathy-central dysmyelinating leukodystrophy-Waardenburg syndrome-Hirschsprung disease (ORPHA:163746, very frequent); Waardenburg syndrome type 4C (OMIM:613266); 2 more
- GNAQ (G protein subunit alpha q): Sturge-Weber syndrome (ORPHA:3205, occasional)
- MC1R (melanocortin 1 receptor): Oculocutaneous albinism type 2 (ORPHA:79432, frequent)
- EDC3 (enhancer of mRNA decapping 3): intellectual developmental disorder, autosomal recessive 50 (OMIM:616460, 1/2)
- PTEN (phosphatase and tensin homolog): Proteus-like syndrome (ORPHA:2969, frequent)
- HRAS (HRas proto-oncogene, GTPase): Woolly hair nevus (ORPHA:79414, occasional)
- SNAI2 (snail family transcriptional repressor 2): Waardenburg syndrome type 2 (ORPHA:895, frequent); Piebaldism (ORPHA:2884, occasional)
- ELP1 (elongator acetyltransferase complex subunit 1): Familial dysautonomia (ORPHA:1764, occasional)
- TYR (tyrosinase): Waardenburg syndrome type 2 (ORPHA:895, frequent)
- TBC1D32 (TBC1 domain family member 32): Alsahan-Harris syndrome (OMIM:621307, 1/7)
- OCA2 (OCA2 melanosomal transmembrane protein): Oculocutaneous albinism type 2 (ORPHA:79432, frequent)
- KITLG (KIT ligand): Waardenburg syndrome type 2 (ORPHA:895, frequent); Waardenburg syndrome 2F (OMIM:619947, 4/6)
- EDN3 (endothelin 3): Waardenburg syndrome type 4B (OMIM:613265)
- ACTB (actin beta): Baraitser-Winter cerebrofrontofacial syndrome (ORPHA:2995, frequent)

Genes in whose patients this phenotype was looked for and not seen (1):
- MITF : Tietz syndrome (OMIM:103500, 0/11)

Further genes annotated to more specific terms (6):
- LMX1B (LIM homeobox transcription factor 1 beta)
- MAFB (MAF bZIP transcription factor B)
- PNPLA6 (patatin like domain 6, lysophospholipase)
- SALL4 (spalt like transcription factor 4)
- AKT1 (AKT serine/threonine kinase 1)
- CHN1 (chimerin 1)
